# body wall musculature (part 2 of 4)

Organism: Caenorhabditis elegans
Source: Alliance of Genome Resources curated wild-type expression

Longitudinal bands of muscle cells surrounding animal body, with one band running in each quadrant of the body, regulated contraction and relaxation of these muscles cause locomotion.

Genes expressed here, continued:
- epc-1: (Nematoda Life Stage, in situ reporter) PMID:15338614
- epg-3: (Nematoda Life Stage, in situ reporter) PMID:20550938
- epg-4: (adult Ce, in situ reporter) PMID:31204564; (larva Ce, in situ reporter) PMID:31204564; 1 more
- epg-5 (Ectopic P granules protein 5): (larva Ce, in situ reporter) PMID:31204564; (adult Ce, in situ reporter) PMID:31204564; 1 more
- epg-9: (adult Ce, in situ reporter) PMID:31204564; (larva Ce, in situ reporter) PMID:31204564
- epi-1: (Nematoda Life Stage, immunohistochemistry) PMID:12783803; (Nematoda Life Stage, RNA in situ) PMID:12783803
- epn-1: (Nematoda Life Stage, in situ reporter) PMID:23861060
- ept-1: (Nematoda Life Stage, in situ reporter) PMID:15338614
- erd-2.1: (Nematoda Life Stage, in situ reporter) PMID:15338614
- erfa-3: (Nematoda Life Stage, in situ reporter) PMID:15338614
- erg-28: (Nematoda Life Stage, in situ reporter) PMID:28168949
- ess-2: (Nematoda Life Stage, in situ reporter) PMID:25194163
- esyt-2: (Nematoda Life Stage, in situ reporter) PMID:11997343
- etr-1: (Nematoda Life Stage, in situ reporter) PMID:21611156; (Nematoda Life Stage, in situ reporter) PMID:10556089
- eva-1: (Nematoda Life Stage, in situ reporter) PMID:17901337; (Nematoda Life Stage, in situ reporter) PMID:21611156
- exc-7: (newly molted young adult hermaphrodite Ce, expression assay) PMID:32550450
- exoc-7: (Nematoda Life Stage, in situ reporter) PMID:22389680
- eya-1: (Nematoda Life Stage, in situ reporter) PMID:16154558
- F01F1.2: (Nematoda Life Stage, in situ reporter) PMID:11997343
- F01G4.6: (Nematoda Life Stage, in situ reporter) PMID:15338614
- F07A11.4: (Nematoda Life Stage, in situ reporter) PMID:15338614
- F08B12.4: (larva Ce, in situ reporter) PMID:20226563; (adult Ce, in situ reporter) PMID:20226563
- F08D12.7: (Nematoda Life Stage, in situ reporter) PMID:16480708
- F08G12.1: (Nematoda Life Stage, in situ reporter) PMID:15338614
- F09B9.4 (uncharacterized protein): (Nematoda Life Stage, in situ reporter) PMID:17848203
- F09G2.2: (Nematoda Life Stage, in situ reporter) PMID:24098140
- F10C2.5: (Nematoda Life Stage, in situ reporter) PMID:35192599
- F10E7.5: (Nematoda Life Stage, in situ reporter) PMID:15338614
- F11A10.5: (Nematoda Life Stage, in situ reporter) PMID:15338614
- F13B12.1: (Nematoda Life Stage, in situ reporter) PMID:15338614; (Nematoda Life Stage, in situ reporter) PMID:21611156
- F16A11.1: (Nematoda Life Stage, in situ reporter) PMID:15338614
- F19B6.1 (Phosphoribosyltransferase domain-containing protein;Uridine kinase): (Nematoda Life Stage, in situ reporter) PMID:15338614
- F20D6.11: (Nematoda Life Stage, in situ reporter) PMID:15338614
- F21D12.3: (Nematoda Life Stage, in situ reporter) PMID:28108553
- F21H7.3: (Nematoda Life Stage, in situ reporter) PMID:17848203
- F23F1.5: (Nematoda Life Stage, in situ reporter) PMID:15338614
- F23H11.4: (Nematoda Life Stage, in situ reporter) PMID:16049479
- F33H2.3: (Nematoda Life Stage, in situ reporter) PMID:15338614
- F35A5.8: (Nematoda Life Stage, in situ reporter) PMID:15338614
- F38A1.8: (Nematoda Life Stage, in situ reporter) PMID:15338614
- F39H11.1: (Nematoda Life Stage, in situ reporter) PMID:15338614
- F40F9.10: (Nematoda Life Stage, in situ reporter) PMID:15338614
- F41C3.2: (Nematoda Life Stage, in situ reporter) PMID:11997343
- F43B10.1: (Nematoda Life Stage, in situ reporter) PMID:15338614
- F44B9.2 (uncharacterized protein): (Nematoda Life Stage, in situ reporter) PMID:15489328; (Nematoda Life Stage, in situ reporter) PMID:11997343
- F45D3.2: (Nematoda Life Stage, in situ reporter) PMID:17284674
- F46H5.4: (Nematoda Life Stage, in situ reporter) PMID:15338614
- F47B7.2 (Sulfhydryl oxidase): (Nematoda Life Stage, in situ reporter) PMID:15338614
- F47D12.6: (Nematoda Life Stage, in situ reporter) PMID:15338614
- F53B1.2 (Sphingomyelin synthase-related 1): (Nematoda Life Stage, in situ reporter) PMID:15338614
- F53C11.5: (Nematoda Life Stage, in situ reporter) PMID:15338614
- F53E10.6: (larva Ce, in situ reporter) PMID:20226563; (adult Ce, in situ reporter) PMID:20226563
- F53F10.1: (Nematoda Life Stage, in situ reporter) PMID:15338614; (Nematoda Life Stage, in situ reporter) PMID:21611156
- F56C11.3: (Nematoda Life Stage, in situ reporter) PMID:15338614
- F56C9.10: (Nematoda Life Stage, in situ reporter) PMID:15338614
- fahd-1: (Nematoda Life Stage, expression assay) PMID:26266933
- famk-1: (L4 larva Ce, in situ reporter) PMID:31541016
- far-2: (Nematoda Life Stage, in situ reporter) PMID:16717278; (Nematoda Life Stage, in situ reporter) PMID:1782857
- far-6: (Nematoda Life Stage, in situ reporter) PMID:15338614
- fat-2: (Nematoda Life Stage, in situ reporter) PMID:15338614
- fat-3: (Nematoda Life Stage, in situ reporter) PMID:12618397
- fbl-1: (Nematoda Life Stage, in situ reporter) PMID:15556863; (Nematoda Life Stage, in situ reporter) PMID:16120639; 2 more
- fbxa-64: (Nematoda Life Stage, in situ reporter) PMID:17848203
- fbxc-58: (larva Ce, in situ reporter) PMID:30589496
- fbxl-4: (Nematoda Life Stage, in situ reporter) PMID:11997343
- fdx-2: (Nematoda Life Stage, in situ reporter) PMID:15338614
- fhod-1: (L1 larva Ce, in situ reporter) PMID:33103378; (fully-elongated embryo Ce, in situ reporter) PMID:33103378; 5 more
- figo-1: (Nematoda Life Stage, in situ reporter) PMID:16049479
- fkb-6: (Nematoda Life Stage, in situ reporter) PMID:17610845; (Nematoda Life Stage, in situ reporter) PMID:15338614
- fkh-7: (Nematoda Life Stage, in situ reporter) PMID:23586691
- flcn-1: (Nematoda Life Stage, in situ reporter) PMID:23566034
- fli-1: (Nematoda Life Stage, in situ reporter) PMID:18485202
- fln-1: (Nematoda Life Stage, in situ reporter) PMID:21799850
- fntb-1: (Nematoda Life Stage, in situ reporter) PMID:27300162
- folt-1 (Folate transporter 1): (Nematoda Life Stage, in situ reporter) PMID:17475669; (Nematoda Life Stage, in situ reporter) PMID:15338614
- fox-1: (Nematoda Life Stage, in situ reporter) PMID:17923701
- frh-1 (Frataxin, mitochondrial): (Nematoda Life Stage, in situ reporter) PMID:16293572
- frk-1: (Nematoda Life Stage, immunohistochemistry) PMID:15958510
- frl-1: (Nematoda Life Stage, in situ reporter) PMID:15338614
- frm-3: (Nematoda Life Stage, in situ reporter) PMID:26575289
- frm-4: (Nematoda Life Stage, in situ reporter) PMID:15338614
- ftn-2: (Nematoda Life Stage, in situ reporter) PMID:15327944
- fubl-1: (Nematoda Life Stage, in situ reporter) PMID:15338614
- gab-1: (Nematoda Life Stage, in situ reporter) PMID:27740909
- gana-1: (Nematoda Life Stage, in situ reporter) PMID:15338614; (Nematoda Life Stage, in situ reporter) PMID:15676072
- gap-3: (Nematoda Life Stage, in situ reporter) PMID:18805410
- gar-3 (Muscarinic acetylcholine receptor gar-3): (Nematoda Life Stage, in situ reporter) PMID:23986249; (Nematoda Life Stage, in situ reporter) PMID:17287516
- gas-1: (Nematoda Life Stage, in situ reporter) PMID:11278828
- gck-3 (Germinal center kinase 3): (Nematoda Life Stage, in situ reporter) PMID:17596296
- gcn-1: (Nematoda Life Stage, in situ reporter) PMID:25101958
- gcst-1 (Aminomethyltransferase): (Nematoda Life Stage, in situ reporter) PMID:15338614
- gcy-28: (Nematoda Life Stage, in situ reporter) PMID:16547101; (Nematoda Life Stage, in situ reporter) PMID:18817734
- gcy-35: (Nematoda Life Stage, in situ reporter) PMID:15220933
- gem-1: (Nematoda Life Stage, in situ reporter) PMID:19087963; (Nematoda Life Stage, in situ reporter) PMID:11997343
- gfat-1: (Nematoda Life Stage, in situ reporter) PMID:15338614
- gid-1: (Nematoda Life Stage, in situ reporter) PMID:15338614
- gid-8: (Nematoda Life Stage, in situ reporter) PMID:15338614; (Nematoda Life Stage, in situ reporter) PMID:21611156
- git-1: (Nematoda Life Stage, in situ reporter) PMID:15338614
- glb-10 (Globin domain-containing protein): (Nematoda Life Stage, in situ reporter) PMID:21611156
- glb-20: (Nematoda Life Stage, in situ reporter) PMID:18844991
- glb-8: (Nematoda Life Stage, in situ reporter) PMID:18844991
- glc-1: (Nematoda Life Stage, in situ reporter) PMID:22301316
- gld-1: (Nematoda Life Stage, expression assay) PMID:37254814
- glna-2 (Putative glutaminase 2;glutaminase): (Nematoda Life Stage, in situ reporter) PMID:15338614
- glo-4: (Nematoda Life Stage, in situ reporter) PMID:11997343
- glrx-10: (Nematoda Life Stage, in situ reporter) PMID:15338614
- glt-1: (Nematoda Life Stage, in situ reporter) PMID:17681948
- gly-12: (Nematoda Life Stage, in situ reporter) PMID:9867843
- gly-18: (Nematoda Life Stage, in situ reporter) PMID:11744632
- gob-1: (Nematoda Life Stage, in situ reporter) PMID:16197937
- gon-1: (Nematoda Life Stage, in situ reporter) PMID:15338614; (Nematoda Life Stage, in situ reporter) PMID:26218657
- got-1.2: (Nematoda Life Stage, in situ reporter) PMID:15338614
- gpa-16: (Nematoda Life Stage, in situ reporter) PMID:10192394
- gpa-4 (Guanine nucleotide-binding protein alpha-4 subunit): (Nematoda Life Stage, in situ reporter) PMID:34423282
- gpa-7: (Nematoda Life Stage, in situ reporter) PMID:15338614
- gpb-1: (Nematoda Life Stage, immunohistochemistry) PMID:8752216
- gpb-2: (Nematoda Life Stage, in situ reporter) PMID:11333232
- gpd-2: (Nematoda Life Stage, in situ reporter) PMID:15338614
- gpdh-2: (Nematoda Life Stage, in situ reporter) PMID:15338614
- gpx-6: (Nematoda Life Stage, in situ reporter) PMID:15338614
- grl-24: (Nematoda Life Stage, in situ reporter) PMID:15338614
- gsa-1: (Nematoda Life Stage, in situ reporter) PMID:9272860; (Nematoda Life Stage, in situ reporter) PMID:9203577
- gsnl-1: (Nematoda Life Stage, in situ reporter) PMID:15338614; (Nematoda Life Stage, in situ reporter) PMID:16049479; 1 more
- gsp-1 (Serine/threonine-protein phosphatase PP1-alpha): (Nematoda Life Stage, in situ reporter) PMID:15338614
- gsp-2: (Nematoda Life Stage, RNA in situ) PMID:12837290; (Nematoda Life Stage, in situ reporter) PMID:15338614
- gst-4: (Nematoda Life Stage, in situ reporter) PMID:18023302
- gstk-1: (Nematoda Life Stage, in situ reporter) PMID:19663909
- gstk-2: (Nematoda Life Stage, in situ reporter) PMID:19663909
- gta-1: (Nematoda Life Stage, in situ reporter) PMID:15338614; (Nematoda Life Stage, in situ reporter) PMID:21611156
- gyg-1: (Nematoda Life Stage, in situ reporter) PMID:15338614
- hadb-1: (Nematoda Life Stage, in situ reporter) PMID:15338614
- ham-3: (Nematoda Life Stage, in situ reporter) PMID:15338614
- har-1: (Nematoda Life Stage, in situ reporter) PMID:15338614
- hbl-1: (Nematoda Life Stage, in situ reporter) PMID:17244357
- hda-4: (Nematoda Life Stage, in situ reporter) PMID:12054517
- heh-1: (Nematoda Life Stage, in situ reporter) PMID:15338614
- hel-1: (Nematoda Life Stage, in situ reporter) PMID:15338614
- hex-1: (Nematoda Life Stage, in situ reporter) PMID:15338614
- hgo-1: (Nematoda Life Stage, in situ reporter) PMID:21611156
- hil-1: (Nematoda Life Stage, immunohistochemistry) PMID:12082149
- him-17: (Nematoda Life Stage, in situ reporter) PMID:15338614
- him-4: (Nematoda Life Stage, in situ reporter) PMID:15930100; (Nematoda Life Stage, in situ reporter) PMID:11222143; 2 more
- hinf-1: (Nematoda Life Stage, in situ reporter) PMID:15338614
- his-64: (Nematoda Life Stage, in situ reporter) PMID:15338614
- hlh-1 (Myoblast determination protein 1 homolog): (Nematoda Life Stage, in situ reporter) PMID:19261701; (Nematoda Life Stage, in situ reporter) PMID:17848203; 4 more
- hlh-25 (Helix-loop-helix protein 25): (dauer larva Ce, in situ reporter) PMID:26438299; (adult Ce, in situ reporter) PMID:26438299; 1 more
- hlh-30: (Nematoda Life Stage, in situ reporter) PMID:15338614
- hmbx-1: (Nematoda Life Stage, in situ reporter) PMID:17244357
- hmg-1.2: (Nematoda Life Stage, in situ reporter) PMID:15338614
- hmg-11: (Nematoda Life Stage, in situ reporter) PMID:15338614
- hmg-20: (Nematoda Life Stage, in situ reporter) PMID:17244357
- hphd-1: (Nematoda Life Stage, in situ reporter) PMID:15338614
- hpo-11: (Nematoda Life Stage, in situ reporter) PMID:15338614
- hpo-29: (Nematoda Life Stage, in situ reporter) PMID:15338614
- hpo-30 (Clc-like protein): (Nematoda Life Stage, in situ reporter) PMID:29950505
- hpo-9: (adult Ce, in situ reporter) PMID:35134179; (larva Ce, in situ reporter) PMID:35134179
- hrg-13: (Nematoda Life Stage, in situ reporter) PMID:15338614
- hrpc-1: (Nematoda Life Stage, in situ reporter) PMID:11997343
- hrpu-2 (RRM domain-containing protein): (Nematoda Life Stage, in situ reporter) PMID:29217678
- hsb-1: (Nematoda Life Stage, in situ reporter) PMID:15338614
- hsf-1: (Nematoda Life Stage, in situ reporter) PMID:22265419; (Nematoda Life Stage, in situ reporter) PMID:21706021
- hsp-1: (Nematoda Life Stage, in situ reporter) PMID:15338614; (Nematoda Life Stage, in situ reporter) PMID:31073019
- hsp-12.1: (Nematoda Life Stage, in situ reporter) PMID:33238119
- hsp-16.1 (Heat shock protein Hsp-16.1/Hsp-16.11): (Nematoda Life Stage, in situ reporter) PMID:1550963
- hsp-16.2: (Nematoda Life Stage, in situ reporter) PMID:1550963
- hsp-16.41: (Nematoda Life Stage, in situ reporter) PMID:1550963
- hsp-16.48: (Nematoda Life Stage, in situ reporter) PMID:1550963
- hsp-25: (Nematoda Life Stage, immunohistochemistry) PMID:10734099; (Nematoda Life Stage, in situ reporter) PMID:33238119
- hsp-43 (SHSP domain-containing protein): (Nematoda Life Stage, immunohistochemistry) PMID:10880338
- hsp-90: (Nematoda Life Stage, in situ reporter) PMID:21980476; (Nematoda Life Stage, in situ reporter) PMID:23746847
- hst-3.1: (Nematoda Life Stage, in situ reporter) PMID:25054285; (Nematoda Life Stage, in situ reporter) PMID:23451335
- hum-1: (Nematoda Life Stage, in situ reporter) PMID:15338614
- hum-7 (Unconventional myosin-IXa-like): (fully-elongated embryo Ce, expression assay) PMID:30389847; (larva Ce, expression assay) PMID:30389847; 1 more
- iars-1: (Nematoda Life Stage, in situ reporter) PMID:11997343
- idh-1: (Nematoda Life Stage, in situ reporter) PMID:15338614
- idha-1: (Nematoda Life Stage, in situ reporter) PMID:15338614
- idhb-1: (Nematoda Life Stage, in situ reporter) PMID:15338614
- ife-2 (Eukaryotic translation initiation factor 4E-2): (Nematoda Life Stage, in situ reporter) PMID:17277769; (Nematoda Life Stage, in situ reporter) PMID:20530576
- ife-4: (Nematoda Life Stage, in situ reporter) PMID:15338614
- ilcr-2: (Nematoda Life Stage, RNA in situ) PMID:16854972
- imph-1: (Nematoda Life Stage, in situ reporter) PMID:15338614
- ins-27: (Nematoda Life Stage, in situ reporter) PMID:23539137
- insc-1: (adult Ce, in situ reporter) PMID:20226563; (larva Ce, in situ reporter) PMID:20226563
- inx-10: (Nematoda Life Stage, in situ reporter) PMID:24130800
- inx-11: (Nematoda Life Stage, in situ reporter) PMID:24130800
- inx-14: (Nematoda Life Stage, in situ reporter) PMID:24130800
- inx-18: (Nematoda Life Stage, in situ reporter) PMID:24130800
- inx-19 (Innexin-19): (Nematoda Life Stage, in situ reporter) PMID:24130800
- inx-21: (Nematoda Life Stage, in situ reporter) PMID:19621339; (Nematoda Life Stage, in situ reporter) PMID:24130800
- inx-8: (Nematoda Life Stage, in situ reporter) PMID:24130800
- ipgm-1: (Nematoda Life Stage, in situ reporter) PMID:15234973
- ipla-1: (Nematoda Life Stage, in situ reporter) PMID:15338614
- ipla-2: (Nematoda Life Stage, in situ reporter) PMID:24854345
- ipla-6: (Nematoda Life Stage, in situ reporter) PMID:15338614
- iscu-1: (Nematoda Life Stage, in situ reporter) PMID:33527323
- islo-1: (Nematoda Life Stage, in situ reporter) PMID:20019812
- isp-1: (Nematoda Life Stage, in situ reporter) PMID:15338614
- jph-1: (Nematoda Life Stage, in situ reporter) PMID:15574824; (Nematoda Life Stage, in situ reporter) PMID:11928496
- jun-1: (Nematoda Life Stage, in situ reporter) PMID:17244357; (Nematoda Life Stage, in situ reporter) PMID:23586691
- K04G7.1: (Nematoda Life Stage, in situ reporter) PMID:24058822
- K07B1.4: (Nematoda Life Stage, in situ reporter) PMID:15338614
- K08D12.3: (Nematoda Life Stage, in situ reporter) PMID:24516405; (Nematoda Life Stage, in situ reporter) PMID:15338614
- K08E7.8: (Nematoda Life Stage, in situ reporter) PMID:15338614
- K09A9.6: (Nematoda Life Stage, in situ reporter) PMID:15338614; (Nematoda Life Stage, in situ reporter) PMID:17848203
- K11H12.7: (adult Ce, in situ reporter) PMID:20226563; (larva Ce, in situ reporter) PMID:20226563
- K12H4.5: (Nematoda Life Stage, in situ reporter) PMID:15338614
- kap-1 (Kinesin-associated protein): (Nematoda Life Stage, in situ reporter) PMID:15338614
- kat-1: (Nematoda Life Stage, in situ reporter) PMID:16462744
- kcc-2: (Nematoda Life Stage, in situ reporter) PMID:19675228
- kcnl-1: (Nematoda Life Stage, expression assay) PMID:33536214
- kdin-1: (Nematoda Life Stage, in situ reporter) PMID:15338614
- kel-3: (Nematoda Life Stage, in situ reporter) PMID:15338614
- ketn-1: (Nematoda Life Stage, in situ reporter) PMID:15338614; (Nematoda Life Stage, RNA in situ) PMID:10669599; 1 more
- kgb-1: (all stages Ce, in situ reporter) PMID:30401765; (all stages Ce, in situ reporter) PMID:30291110; 1 more
- kin-1: (Nematoda Life Stage, in situ reporter) PMID:27496951
- kin-19: (Nematoda Life Stage, in situ reporter) PMID:15338614
- kin-2: (Nematoda Life Stage, in situ reporter) PMID:27496951
- kin-29: (Nematoda Life Stage, in situ reporter) PMID:11832225; (Nematoda Life Stage, in situ reporter) PMID:15840165; 1 more
- kin-31: (Nematoda Life Stage, in situ reporter) PMID:11997343
- kin-32: (Nematoda Life Stage, in situ reporter) PMID:18297732; (Nematoda Life Stage, in situ reporter) PMID:15338614; 1 more
- klu-1: (Nematoda Life Stage, in situ reporter) PMID:15338614
- krr-1: (Nematoda Life Stage, in situ reporter) PMID:15338614
- larp-1: (Nematoda Life Stage, in situ reporter) PMID:15338614
- lars-2: (Nematoda Life Stage, in situ reporter) PMID:12447374
- lat-1: (Nematoda Life Stage, in situ reporter) PMID:15338614
- ldb-1: (Nematoda Life Stage, in situ reporter) PMID:17244357; (Nematoda Life Stage, in situ reporter) PMID:10993673
- ldh-1: (Nematoda Life Stage, in situ reporter) PMID:15338614
- ldp-1: (Nematoda Life Stage, in situ reporter) PMID:15338614
- lea-1: (Nematoda Life Stage, expression assay) PMID:34903234; (Nematoda Life Stage, in situ reporter) PMID:16480708
- lect-2: (L3 larva Ce, in situ reporter) PMID:27705746; (L4 larva Ce, in situ reporter) PMID:27705746
- let-19: (Nematoda Life Stage, in situ reporter) PMID:15338614; (Nematoda Life Stage, in situ reporter) PMID:15073178
- let-2: (Nematoda Life Stage, in situ reporter) PMID:15338614; (Nematoda Life Stage, immunohistochemistry) PMID:9166416
- let-268: (Nematoda Life Stage, in situ reporter) PMID:11071784
- let-526: (Nematoda Life Stage, in situ reporter) PMID:22119053
- let-60: (L4 larva Ce, expression assay) PMID:37692087; (Nematoda Life Stage, in situ reporter) PMID:9533963
- let-607: (Nematoda Life Stage, in situ reporter) PMID:17244357
- let-653: (Nematoda Life Stage, in situ reporter) PMID:15338614
- let-7: (Nematoda Life Stage, in situ reporter) PMID:23201578; (Nematoda Life Stage, in situ reporter) PMID:18981266; 1 more
- let-70: (Nematoda Life Stage, in situ reporter) PMID:8670823
- let-721: (Nematoda Life Stage, in situ reporter) PMID:15338614; (Nematoda Life Stage, in situ reporter) PMID:19774399
- let-756: (Nematoda Life Stage, in situ reporter) PMID:15574824; (Nematoda Life Stage, in situ reporter) PMID:15338614
- let-92: (Nematoda Life Stage, in situ reporter) PMID:15338614
- lev-1 (Acetylcholine receptor subunit beta-type lev-1): (Nematoda Life Stage, in situ reporter) PMID:15280391
- lev-10: (Nematoda Life Stage, in situ reporter) PMID:35585325
- lev-11: (Nematoda Life Stage, in situ reporter) PMID:29496965; (Nematoda Life Stage, in situ reporter) PMID:7666414; 1 more
- lev-8: (Nematoda Life Stage, in situ reporter) PMID:15773900; (Nematoda Life Stage, in situ reporter) PMID:15990870
- lev-9: (Nematoda Life Stage, in situ reporter) PMID:19794415
- lgc-34: (Nematoda Life Stage, in situ reporter) PMID:15338614; (Nematoda Life Stage, in situ reporter) PMID:21611156
- lgc-37: (Nematoda Life Stage, in situ reporter) PMID:27740909
- lgc-46: (Nematoda Life Stage, in situ reporter) PMID:17612406
- lgg-1: (Nematoda Life Stage, immunohistochemistry) PMID:36856764; (adult Ce, in situ reporter) PMID:31204564; 4 more
- lias-1: (Nematoda Life Stage, in situ reporter) PMID:15338614
- lim-7: (Nematoda Life Stage, in situ reporter) PMID:17244357
- lim-8: (Nematoda Life Stage, in situ reporter) PMID:17761533
- lim-9: (Nematoda Life Stage, in situ reporter) PMID:17761533
- lin-1: (Nematoda Life Stage, in situ reporter) PMID:15338614
- lin-10: (Nematoda Life Stage, in situ reporter) PMID:15338614
- lin-11: (Nematoda Life Stage, in situ reporter) PMID:15338614; (Nematoda Life Stage, in situ reporter) PMID:17244357
- lin-13: (Nematoda Life Stage, in situ reporter) PMID:10880475; (Nematoda Life Stage, in situ reporter) PMID:15338614
- lin-14: (Nematoda Life Stage, immunohistochemistry) PMID:1916265; (Nematoda Life Stage, immunohistochemistry) PMID:2922060
- lin-18: (Nematoda Life Stage, in situ reporter) PMID:15369677
- lin-2: (Nematoda Life Stage, in situ reporter) PMID:26575289
- lin-23: (adult Ce, in situ reporter) PMID:15082545; (larva Ce, in situ reporter) PMID:15082545
- lin-28: (Nematoda Life Stage, in situ reporter) PMID:15338614
- lin-39: (Nematoda Life Stage, in situ reporter) PMID:18981268; (Nematoda Life Stage, in situ reporter) PMID:15338614
- lin-4: (Nematoda Life Stage, in situ reporter) PMID:18981266; (Nematoda Life Stage, in situ reporter) PMID:22692424
- lin-40: (Nematoda Life Stage, in situ reporter) PMID:15338614
- lin-66: (Nematoda Life Stage, in situ reporter) PMID:11928496; (Nematoda Life Stage, in situ reporter) PMID:15574824
- lis-1: (Nematoda Life Stage, in situ reporter) PMID:15338614; (Nematoda Life Stage, in situ reporter) PMID:17376425
- lmbr-1: (Nematoda Life Stage, in situ reporter) PMID:15338614
- lonp-1: (Nematoda Life Stage, in situ reporter) PMID:15338614
- lpr-4 (Lipocalin domain-containing protein): (Nematoda Life Stage, in situ reporter) PMID:15987632
- lrk-1: (Nematoda Life Stage, in situ reporter) PMID:17346966
- lron-8: (Nematoda Life Stage, in situ reporter) PMID:22138642
- lrp-2: (Nematoda Life Stage, in situ reporter) PMID:15338614
- lsm-6: (Nematoda Life Stage, in situ reporter) PMID:12915588
- lsy-22: (Nematoda Life Stage, in situ reporter) PMID:17284674
- M106.3: (Nematoda Life Stage, in situ reporter) PMID:15338614
- mab-21: (Nematoda Life Stage, in situ reporter) PMID:11500979; (Nematoda Life Stage, in situ reporter) PMID:15338614
- mab-23: (Nematoda Life Stage, in situ reporter) PMID:12231628
- mab-5: (Nematoda Life Stage, in situ reporter) PMID:17244357
- madd-2: (Nematoda Life Stage, in situ reporter) PMID:20627078
- madd-3: (adult Ce, in situ reporter) PMID:27123983; (larva Ce, in situ reporter) PMID:27123983; 2 more
- maea-1: (Nematoda Life Stage, in situ reporter) PMID:15338614
- mai-2: (Nematoda Life Stage, in situ reporter) PMID:15338614; (all stages Ce, in situ reporter) PMID:28829773
- mak-1: (Nematoda Life Stage, in situ reporter) PMID:25851606
- mak-2: (Nematoda Life Stage, in situ reporter) PMID:25851606
- manf-1: (embryo Ce, in situ reporter) PMID:30147641; (L4 larva Ce, in situ reporter) PMID:30147641
- maph-1.1: (Nematoda Life Stage, expression assay) PMID:27506200
- mars-1: (Nematoda Life Stage, in situ reporter) PMID:15338614
- mau-8: (Nematoda Life Stage, immunohistochemistry) PMID:16580661
- mbf-1: (Nematoda Life Stage, in situ reporter) PMID:15338614
- mbk-2: (Nematoda Life Stage, in situ reporter) PMID:12618396
- mboa-6: (Nematoda Life Stage, in situ reporter) PMID:15533247; (Nematoda Life Stage, in situ reporter) PMID:15338614
- mboa-7: (Nematoda Life Stage, in situ reporter) PMID:18094042
- mca-3 (Calcium-transporting ATPase): (Nematoda Life Stage, in situ reporter) PMID:17343680
- mccc-1: (Nematoda Life Stage, in situ reporter) PMID:15338614
- mce-1: (Nematoda Life Stage, in situ reporter) PMID:15752362
- mcm-7: (Nematoda Life Stage, in situ reporter) PMID:15338614
- mdh-2: (Nematoda Life Stage, in situ reporter) PMID:21611156; (Nematoda Life Stage, in situ reporter) PMID:15338614
- mdl-1: (Nematoda Life Stage, in situ reporter) PMID:9764821
- mdt-29: (Nematoda Life Stage, in situ reporter) PMID:11997343
- mec-6: (Nematoda Life Stage, in situ reporter) PMID:12478294
- mecr-1: (Nematoda Life Stage, in situ reporter) PMID:15338614
- mek-1: (Nematoda Life Stage, in situ reporter) PMID:18809575
- metl-1: (Nematoda Life Stage, in situ reporter) PMID:15338614
- mfap-1: (Nematoda Life Stage, in situ reporter) PMID:22829783
- mfb-1: (Nematoda Life Stage, in situ reporter) PMID:15507120
- mgrn-1: (Nematoda Life Stage, in situ reporter) PMID:15338614
- mif-2: (Nematoda Life Stage, in situ reporter) PMID:11707322
- mif-3: (Nematoda Life Stage, in situ reporter) PMID:11707322
- mig-10: (Nematoda Life Stage, in situ reporter) PMID:15338614
- mig-14: (Nematoda Life Stage, in situ reporter) PMID:18160347
- mig-15: (Nematoda Life Stage, in situ reporter) PMID:11967148
- mig-17: (Nematoda Life Stage, in situ reporter) PMID:10864868; (Nematoda Life Stage, in situ reporter) PMID:32255430; 1 more
- mig-18: (adult Ce, in situ reporter) PMID:20226563; (Nematoda Life Stage, in situ reporter) PMID:24318535; 1 more
- mig-21: (Nematoda Life Stage, RNA in situ) PMID:22074987
- mig-38: (Nematoda Life Stage, in situ reporter) PMID:15338614; (Nematoda Life Stage, in situ reporter) PMID:22732572

Identifier: WBbt:0005813
Parent terms: is a muscular system
Child terms with annotated genes: striated muscle (30); ventral left quadrant body wall muscle (14); head muscle (200)
